Organism: Homo sapiens
Source: Harmonizome dataset DisGeNET Gene-Disease Associations
Set type: disease
Association: gene-disease associations curated from genetic association studies
Measurement: genetic association by data aggregation from genome-wide association and other genetic association studies

Genes (168):
UGT1A6 PIK3CB KMT5B AMH BRSK1 S1PR1 MSH6 VIM BRD2 FOXO3 NXT1 EZR CXADR IFNG H4C15 SMN2 MTHFR FGF23 H4C2 PTPRN2 GPC2 LYPD4 CASR H4C6 H4C13
DCN GFI1B ALK SCT ARID1A H4C12 FHIT ABCC3 H4C4 ASPG RASSF1 H4C3 GFI1 HPGDS VEGFA SMN1 NR1I3 RARG FOXO1 CCS PCSK1 MTFMT PPIG H4C5 HMOX1
ESR2 CHEK1 CCND1 RB1 CDKN2A EXO1 PMS2 KMT2A SLC12A9 ERCC1 MRPL28 ARID1B LMNB1 H4C11 PALB2 GH1 SUB1 DPP4 TFRC ESR1 BRCA2 THBS1 AGRP CD6 EPAS1
TNF H4C1 MUTYH BUB1B STMN1 ETV6 RUNX1 CNTN3 SNURF SOS1 MYCN DGCR8 PIK3CA EWSR1 DAXX CBR1 IGF2R ABCC1 MDM4 SLC28A3 MDM2 LIN28B MLH1 GNAS PTPN11
TSHR PRKAR1A H4C9 RAD9A PPARG RENBP SCARA3 NQO1 MSH3 APEX1 SPG7 SIX1 ACE VANGL2 PAX3 OPN1SW IGF1 BANF1 TP53 RASSF4 H4C14 IGF1R GPR35 ARR3 CBR3
GDF15 TYRO3 KDM2B SNRPN AURKA CD38 ARSA GLRA3 KLRD1 MRC1 LEPR H4C8 F3 BRIP1 BEST1 BRCA1 PIK3CG SMARCA1 YWHAE ARTN PIK3CD ARHGEF7 CDKN1A JAK3 SHH
B4GALNT1 SLC26A4 SMARCB1 MSH2 CRYZ CYP3A4 MPI TAGLN STAT3 FTO GJB2 CD19 TRIM13 ERBB2 H4C16 TH MCM8 CDKN2B

Set: Malignant Childhood Neoplasm
Link: https://www.disgenet.org/browser/0/1/0/C0278704
